Organism: Homo sapiens
Source: Harmonizome dataset GeneRIF Biological Term Annotations
Set type: biological term
Association: gene-biological term associations from literature-supported statements describing functions of genes
Measurement: association by literature curation

Genes (16):
AKAP17A, CLNS1A, COIL, DHX8, GEMIN6, PQBP1, PRPF3, PRPF31, PRPF8, PTBP1, RBM28, SF3B1, SMN1, SNRNP70, SNRPD1, TXNL4B

Set: spliceosomal
